RSP5
Saccharomyces cerevisiae, YeastEnrichr library PPI Hubs BioGRID 2018

Set type: interaction partners of the named gene

Genes (352):
HPR1, HHF1, CDC19, RPN10, OSM1, DFR1, EHT1, ENO1, ACK1, ATG1, BRO1, CDC34, SKA1, SUL2, YKR018C, GLK1, GUS1, SSC1, NAB2, YJR096W, POLR2A, NTG2, TRM1, SNCA, RRN7,
PFK2, ACT1, HHF2, CIT1, SRP40, ART10, UME1, SSO1, SSB2, UBE2L3, TUM1, RPC10, GSR1, YPR158C-C, HTA1, RPB3, PGI1, SIP2, UBC, ADH2, SPT5, CDC14, RPO21, PDC5, GPM1,
PDI1, PRE10, PTK2, UBC4, PCK1, BUL1, RPN11, YDR034C-C, RET2, AAT2, IGO1, STR3, ASF1, THI80, PCS60, AIP1, RPS7A, RPB5, YCK1, TIF34, UBC7, PAL2, SEC26, PHO4, TOR2,
RPB10, BUL2, BMH2, YDR061W, YKL069W, SDO1, FMP48, TEC1, ADE17, RCR1, LCD1, MAL32, LAS17, MET12, FMP40, GCN5, SPT4, DUN1, YGL039W, TRM82, GON7, IPP1, HSE1, FOX2, ART5,
TOM71, MMS2, LOA1, EMI2, ARP2, ENO2, MLS1, OYE3, SKY1, COS4, YPR137C-A, YLR326W, RVS167, AMD1, SGN1, LDB19, NFI1, MGA2, ALG6, RGM1, SNA4, BNA5, STE4, ROD1, ESP1,
CMD1, UBE2K, SNF1, ARFGEF2, ATG8, THI5, LYS1, IDP3, RSP5, TSC11, MET6, STM1, TCM62, RPC25, SEC7, YMR315W, TPK1, YNL058C, CSR2, MDH3, TEF2, HSP42, SMC3, YJL218W, GDH1,
UBC1, PEP12, BNI1, GSF2, TSA1, YPL077C, SSB1, ADK1, TKL1, COX20, STF1, MVP1, PRB1, YDL124W, YDL012C, YOL103W-A, YHR131C, IMA1, MRX18, SNA3, SIC1, SEC21, RIM4, UBI4, ROG3,
RPL8A, ECM21, COS5, PRP8, FKS1, YOR385W, UBX2, OYE2, MCR1, INO1, ULP2, MUP1, RPS0A, ATM1, MEU1, SSH4, WBP2, RVS161, SSA1, TFG2, TFG1, HEM12, MNS1, THI13, LYS4,
PRP2, MHR1, RPB2, YJU3, VPS9, SLA2, AAH1, RUB1, SFT1, LHP1, DUS1, PHO84, SMF1, NOB1, PAL1, HHT2, ENT2, PET111, SSA2, SAC1, YDL086W, LSB1, MAL12, COS6, SNO2,
LSP1, NPT1, UBE2D1, RNQ1, SBP1, PUF2, YPL257W-A, AST2, YIL060W, GSY2, SIP5, UBE2L6, UBX3, HSP104, RSA1, CUE5, EAF7, YNR068C, RPB7, ELP2, YMR196W, THI21, GCD7, IDI1, ZRT1,
PIL1, ERG1, RCR2, UBP2, SHP1, PHO90, BSD2, BMH1, RPS7B, TOM1, RPB11, HHT1, MEF1, ROG1, PYC1, TRE1, MDM34, ARFGEF1, PHO85, BSC5, ADE12, YCL012C, WWM1, DIA1, HAS1,
YIP5, UBC13, UBE2D2, CTA1, YLH47, MSE1, SEC27, BXI1, CDC28, EAR1, CDC48, ALY2, HXT6, CTF4, COP1, RPB8, GND1, YMR181C, TLG1, HSP82, SIZ1, TDA3, ALY1, LAP2, RBP95,
ALA1, SLA1, SSO2, NPR1, SEC23, SGT1, ISW1, GLN1, RUP1, FMP46, PMU1, UBC8, RPB4, PSA1, VPS27, SPT21, SMP1, VTI1, HCR1, YDJ1, PTP1, CRN1, IPL1, RCK2, RPO26,
ARA2, KRE6, UBC6, CPS1, PIN3, TDA7, PNS1, YJR149W, TAF13, HUA1, YPR084W, CHC1, NPL3, SGV1, YHR112C, SPT23, SMC1, NOP53, SLM5, UBC5, RIM8, UBC12, ITR1, EGD2, MRC1,
MET7, GPH1
